Organism: Sus scrofa
Source: Gene Ontology annotations
Aspect: molecular function
Evidence codes: IBA biological aspect of ancestor; IEA electronic annotation; ISS sequence or structural similarity

Genes annotated directly (4):
- ENPEP (glutamyl aminopeptidase): enables, IBA; IEA; ISS
- METAP1 (methionyl aminopeptidase 1): enables, IEA; IBA
- METAP1D (methionyl aminopeptidase type 1D, mitochondrial): enables, IEA; IBA
- RNPEPL1 (arginyl aminopeptidase like 1): enables, IBA; IEA

Genes annotated directly: enables, IEA (10):
A0A5G2RA26, LAP3, LTA4H, METAP2, MMP14, MMP16, PEPD, XPNPEP1, XPNPEP2, XPNPEP3

Genes annotated directly: enables, IBA (7):
ANPEP DNPEP ERAP1 ERAP2 LNPEP LVRN TRHDE

GO term: metalloaminopeptidase activity
Catalysis of the hydrolysis of a single N-terminal amino acid residue from a polypeptide chain by a mechanism in which water acts as a nucleophile, one or two metal ions hold the water molecule in place, and charged amino acid side chains are ligands for the metal ions.
Identifier: GO:0070006
Parent terms: is a aminopeptidase activity; is a metalloexopeptidase activity
